Organism: Homo sapiens
Source: miEAA, miRWalk GO mature

microRNAs (141):
hsa-miR-34b-5p, hsa-miR-519e-3p, hsa-miR-200a-3p, hsa-miR-373-3p, hsa-miR-151a-3p, hsa-miR-20a-5p, hsa-miR-28-5p, hsa-miR-1229-3p, hsa-miR-372-3p, hsa-miR-15a-5p, hsa-miR-197-3p, hsa-miR-345-5p, hsa-miR-663a, hsa-let-7i, hsa-miR-16-5p, hsa-miR-181d-5p, hsa-miR-616-3p, hsa-miR-484, hsa-miR-224-5p, hsa-miR-93-5p, hsa-miR-365a-3p, hsa-miR-433-3p, hsa-miR-449a, hsa-miR-153-3p, hsa-miR-519d-3p,
hsa-miR-222-3p, hsa-miR-208b-3p, hsa-miR-195-5p, hsa-miR-324-3p, hsa-miR-215-5p, hsa-miR-196a-5p, hsa-miR-423-3p, hsa-miR-515-3p, hsa-miR-125a-5p, hsa-miR-34c-5p, hsa-miR-519b-3p, hsa-miR-519c-3p, hsa-miR-520h, hsa-miR-29a-3p, hsa-miR-1-3p, hsa-miR-346, hsa-miR-29c-3p, hsa-miR-145-5p, hsa-miR-128-3p, hsa-miR-146a-5p, hsa-miR-124-3p, hsa-miR-122-5p, hsa-miR-451a, hsa-miR-505-5p, hsa-miR-503-5p,
hsa-miR-199a-5p, hsa-miR-877-3p, hsa-miR-17-5p, hsa-miR-30b-5p, hsa-miR-630, hsa-miR-186-5p, hsa-let-7f-5p, hsa-miR-25-3p, hsa-miR-27b-3p, hsa-let-7b-5p, hsa-miR-331-3p, hsa-miR-208a-3p, hsa-miR-375-3p, hsa-miR-200c-3p, hsa-miR-363-3p, hsa-miR-92a-3p, hsa-miR-17-3p, hsa-miR-106a-5p, hsa-miR-639, hsa-miR-302a-3p, hsa-miR-18a-3p, hsa-miR-96-5p, hsa-miR-136-5p, hsa-miR-572, hsa-miR-26b-5p,
hsa-miR-20b-5p, hsa-miR-296-5p, hsa-miR-103a-3p, hsa-miR-504-5p, hsa-miR-181c-5p, hsa-miR-92b-3p, hsa-miR-141-3p, hsa-miR-132-3p, hsa-miR-10b-5p, hsa-miR-657, hsa-miR-520a-3p, hsa-miR-519a-3p, hsa-miR-31-5p, hsa-miR-24-2-5p, hsa-miR-15b-5p, hsa-miR-106b-5p, hsa-miR-98-5p, hsa-miR-299-5p, hsa-miR-192-5p, hsa-miR-125b-5p, hsa-miR-32-5p, hsa-miR-34a-5p, hsa-miR-155-5p, hsa-miR-429, hsa-miR-191-5p,
hsa-miR-615-3p, hsa-miR-1260b, hsa-miR-200b-3p, hsa-miR-320a-3p, hsa-miR-520b-3p, hsa-let-7i-5p, hsa-miR-30a-5p, hsa-miR-181a-5p, hsa-miR-196b-5p, hsa-miR-148a-3p, hsa-miR-335-5p, hsa-let-7a-5p, hsa-miR-146b-5p, hsa-miR-193b-3p, hsa-miR-505-3p, hsa-miR-340-5p, hsa-miR-942-5p, hsa-miR-24-3p, hsa-miR-7-5p, hsa-miR-21-5p, hsa-miR-204-5p, hsa-miR-138-5p, hsa-miR-298, hsa-miR-183-5p, hsa-miR-140-5p,
hsa-miR-590-3p, hsa-miR-218-5p, hsa-miR-29b-3p, hsa-miR-654-3p, hsa-miR-23a-3p, hsa-miR-210-3p, hsa-miR-182-5p, hsa-miR-143-3p, hsa-miR-221-3p, hsa-miR-874-3p, hsa-miR-9-5p, hsa-miR-30c-5p, hsa-miR-34b-3p, hsa-miR-148b-3p, hsa-miR-877-5p, hsa-miR-181b-5p

microRNA set: GO0009636 response to toxin
